# PTOV1

Organism: Homo sapiens
Source: miEAA, NPInter precursor

microRNAs (5):
- hsa-mir-216b
- hsa-mir-107
- hsa-mir-6838
- hsa-mir-24-1
- hsa-mir-150
